ELIPRODIL
Homo sapiens, DGIdb

Targets (4):
- CYP3A4 (cytochrome P450 family 3 subfamily A member 4): DTC
- GRIN1 (glutamate ionotropic receptor NMDA type subunit 1): TTD
- GRIN2B (glutamate ionotropic receptor NMDA type subunit 2B): TTD
- KCNH2 (potassium voltage-gated channel subfamily H member 2): DTC
